Gene set: rapidly progressive
Species: Homo sapiens
Database: Harmonizome dataset HPO Gene-Disease Associations
Link: http://compbio.charite.de/hpoweb/showterm?id=HP:0003678
Set type: phenotype
Association: gene-phenotype associations by mapping disease genes to disease phenotypes
Measurement: association by data aggregation

Genes (32):
- ARHGDIA (Rho GDP dissociation inhibitor alpha)
- ATP13A2 (ATPase cation transporting 13A2)
- BAG3 (BAG cochaperone 3)
- C9orf72 (C9orf72-SMCR8 complex subunit)
- CHMP2B (charged multivesicular body protein 2B)
- COQ6 (coenzyme Q6, monooxygenase)
- CRYAB (crystallin alpha B)
- CSF1R (colony stimulating factor 1 receptor)
- DCTN1 (dynactin subunit 1)
- DNAJC5 (DnaJ heat shock protein family (Hsp40) member C5)
- DNAJC6 (DnaJ heat shock protein family (Hsp40) member C6)
- DYSF (dysferlin)
- EPM2A (EPM2A glucan phosphatase, laforin)
- FHL1 (four and a half LIM domains 1)
- GDAP1 (ganglioside induced differentiation associated protein 1)
- GRN (granulin precursor)
- MFSD8 (major facilitator superfamily domain containing 8)
- NHLRC1 (NHL repeat containing E3 ubiquitin protein ligase 1)
- NPHS1 (NPHS1 adhesion molecule, nephrin)
- NPHS2 (NPHS2 stomatin family member, podocin)
- PANK2 (pantothenate kinase 2)
- PLA2G6 (phospholipase A2 group VI)
- PLEC (plectin)
- PLEKHG5 (pleckstrin homology and RhoGEF domain containing G5)
- POLG (DNA polymerase gamma, catalytic subunit)
- PRNP (prion protein (Kanno blood group))
- PSEN1 (presenilin 1)
- SCARB2 (scavenger receptor class B member 2)
- SFTPB (surfactant protein B)
- SGCG (sarcoglycan gamma)
- SNCA (synuclein alpha)
- TARDBP (TAR DNA binding protein)
